telomeric loop disassembly
Danio rerio, Gene Ontology annotations

The telomere maintenance process in which telomeric loops are disassembled to permit efficient telomere replication.

Identifier: GO:0090657
Synonyms: T loop disassembly; t-loop disassembly
Parent terms: is a telomere maintenance
Child terms with annotated genes: telomeric D-loop disassembly (1)
Aspect: biological process
Evidence codes: IBA biological aspect of ancestor

Genes annotated directly (1):
- rtel1 (regulator of telomere elongation helicase 1): involved in, IBA

Further genes annotated to more specific terms (1):
- terf2 (telomeric repeat binding factor 2)
